GRN
Homo sapiens, miEAA, miRTarBase mature

microRNAs (14):
- hsa-miR-3691-5p
- hsa-miR-8485
- hsa-miR-5191
- hsa-miR-7114-5p
- hsa-miR-588
- hsa-miR-376c-5p
- hsa-miR-9-5p
- hsa-miR-29b-3p
- hsa-miR-4752
- hsa-miR-3939
- hsa-miR-8056
- hsa-miR-376b-5p
- hsa-miR-107
- hsa-miR-659-3p
